Relations of Homo sapiens STAMBP in MSigDB transcription factor motif sets, through Pathway Commons

STAMBP has its expression controlled by E4F1; PCBP1.